# cytosolic ribosome assembly

Organism: Saccharomyces cerevisiae S288C
Source: Gene Ontology annotations
Aspect: biological process
Evidence codes: IBA biological aspect of ancestor; IEA electronic annotation; IMP mutant phenotype; ISO sequence orthology

The aggregation, arrangement and bonding together of the large and small ribosomal subunits into a functional cytosolic ribosome. Distinct stages of this process take place first in the nucleolus, then in the nucleus and finally in the cytosol.

Genes annotated directly (6):
- SNI445 (ribosome assembly factor SNI445): involved in, IMP PMID:41603732
- FUN12 (translation initiation factor eIF5B): involved in, IMP PMID:12507428
- RIA1 (GTPase RIA1): involved in, IMP PMID:11779510; IBA; IEA; ISO PMID:21536732
- SDO1 (guanine nucleotide exchange factor SDO1): involved in, IMP PMID:17353896; IEA
- TIF6 (translation initiation factor 6): involved in, IEA
- TIF5 (translation initiation factor eIF5): involved in, IMP PMID:11331597

Further genes annotated to more specific terms (9):
- ESF2 (RNA-binding ATPase activator ESF2)
- ETS1-1 (miscRNA)
- ETS1-2 (miscRNA)
- MRD1 (RNA-binding ribosome biosynthesis protein MRD1)
- RPL15A (60S ribosomal protein eL15 RPL15A)
- RPL15B (60S ribosomal protein eL15 RPL15B)
- RPL36A (60S ribosomal protein eL36 RPL36A)
- RPL36B (60S ribosomal protein eL36 RPL36B)
- RRP5 (Rrp5p)

Identifier: GO:0042256
Synonyms: mature ribosome assembly
Parent terms: is a ribosome assembly
Child terms with annotated genes: 90S preribosome assembly (3); cytosolic large ribosomal subunit assembly (4); cytosolic small ribosomal subunit assembly (2)
